tetrapyrrole biosynthetic process
Schizosaccharomyces pombe, Gene Ontology annotations

The chemical reactions and pathways leading to the formation of tetrapyrroles, natural pigments containing four pyrrole rings joined by one-carbon units linking position 2 of one pyrrole ring to position 5 of the next.

Identifier: GO:0033014
Synonyms: tetrapyrrole anabolism; tetrapyrrole biosynthesis; tetrapyrrole formation; tetrapyrrole synthesis
Parent terms: is a biosynthetic process; is a tetrapyrrole metabolic process
Child terms with annotated genes: porphyrin-containing compound biosynthetic process (20)
Aspect: biological process
Evidence codes: IEA electronic annotation

Genes annotated directly: involved in, IEA (4):
- hem1 (5-aminolevulinate synthase)
- hem2 (porphobilinogen synthase Hem2)
- hem3 (hydroxymethylbilane synthase)
- hem4 (uroporphyrinogen-III synthase Ups)

Further genes annotated to more specific terms (16):
SPOM_SPAC4G8.08, ymc1, met8, hem15, hem12, hem14, tsp0, mrs3, fxn1, etp1, cox10, aim19, met1, SPOM_SPAP14E8.05C, hem25, hem13
